IRON STATUS BIOMARKERS (TRANSFERRIN SATURATION)
Homo sapiens, Enrichr library GWAS Catalog 2025

Set type: genes mapped to variants associated with a trait
Resource: https://www.ebi.ac.uk/gwas

Genes (40):
- ACP3 (acid phosphatase 3)
- B3GNT2 (UDP-GlcNAc:betaGal beta-1,3-N-acetylglucosaminyltransferase 2)
- BRINP3 (BMP/retinoic acid inducible neural specific 3)
- CARMIL1 (capping protein regulator and myosin 1 linker 1)
- CCDC17 (coiled-coil domain containing 17)
- COMMD1 (copper metabolism domain containing 1)
- CPNE4 (copine 4)
- CSF3R (colony stimulating factor 3 receptor)
- DNAJC13 (DnaJ heat shock protein family (Hsp40) member C13)
- DUOX2 (dual oxidase 2)
- EPHB1 (EPH receptor B1)
- ERFE (erythroferrone)
- FFAR2 (free fatty acid receptor 2)
- GPBP1L1 (GC-rich promoter binding protein 1 like 1)
- GRIK3 (glutamate ionotropic receptor kainate type subunit 3)
- H2AC1 (H2A clustered histone 1)
- H2BC11 (H2B clustered histone 11)
- H3C7 (H3 clustered histone 7)
- H4C7 (H4 clustered histone 7)
- HBS1L (HBS1 like translational GTPase)
- HFE (homeostatic iron regulator)
- IQCJ-SCHIP1 (IQCJ-SCHIP1 readthrough)
- KLHL27 (kelch like family member 27)
- LMLN (leishmanolysin like peptidase)
- MAST2 (microtubule associated serine/threonine kinase 2)
- MYRF (myelin regulatory factor)
- PRSS16 (serine protease 16)
- RAB6B (RAB6B, member RAS oncogene family)
- SCGN (secretagogin, EF-hand calcium binding protein)
- SCHIP1 (schwannomin interacting protein 1)
- SLC17A2 (solute carrier family 17 member 2)
- SLC40A1 (solute carrier family 40 member 1)
- SLC44A4 (solute carrier family 44 member 4)
- TF (transferrin)
- TFR2 (transferrin receptor 2)
- TFRC (transferrin receptor)
- THSD7A (thrombospondin type 1 domain containing 7A)
- TMEM108 (transmembrane protein 108)
- TMPRSS6 (transmembrane serine protease 6)
- WDR75 (WD repeat domain 75)
